Organism: Mus musculus
Source: Gene Ontology annotations
Aspect: molecular function
Evidence codes: IBA biological aspect of ancestor; IEA electronic annotation; IMP mutant phenotype; ISO sequence orthology; ISS sequence or structural similarity

Genes annotated directly (1):
- Sc5d (sterol-C5-desaturase): enables, IMP (part of cholesterol biosynthetic process) PMID:12812989; IMP (part of cholesterol biosynthetic process) PMID:16636072; IEA; ISS; 2 more

GO term: delta7-sterol 5(6)-desaturase activity
Catalysis of the reaction: a Delta(7)-sterol + 2 Fe(II)-[cytochrome b5] + O2 + 2 H+ = a Delta(5),Delta(7)-sterol + 2 Fe(III)-[cytochrome b5] + 2 H2O.
Identifier: GO:0050046
Synonyms: lathosterol oxidase activity
Parent terms: is a sterol desaturase activity
